phosphatidylinositol-3,4-bisphosphate 4-phosphatase activity
Mus musculus, Gene Ontology annotations

Catalysis of the reaction: 1-phosphatidyl-1D-myo-inositol 3,4-bisphosphate + H2O = 1-phosphatidyl-1D-myo-inositol 3-phosphate + phosphate.

Identifier: GO:0016316
Parent terms: is a phosphatidylinositol phosphate 4-phosphatase activity; is a phosphatidylinositol-3,4-bisphosphate phosphatase activity
Aspect: molecular function
Evidence codes: EXP inferred from experiment; IBA biological aspect of ancestor; IEA electronic annotation; ISO sequence orthology; ISS sequence or structural similarity; TAS traceable author statement

Genes annotated directly (2):
- Inpp4a (inositol polyphosphate-4-phosphatase, type I): enables, TAS PMID:11087841; EXP PMID:20463662; IEA; IBA; 1 more
- Inpp4b (inositol polyphosphate-4-phosphatase, type II): enables, IEA; ISS; IBA; ISO
